GO term: negative regulation of receptor internalization
Species: Xenopus tropicalis
Database: Gene Ontology annotations
Description: Any process that stops, prevents, or reduces the frequency, rate or extent of receptor internalization.
Identifier: GO:0002091
Synonyms: down regulation of receptor internalization; down-regulation of receptor internalization; downregulation of receptor internalization
Parent terms: is a regulation of receptor internalization; is a negative regulation of receptor-mediated endocytosis
Regulates: negatively regulates receptor internalization
Aspect: biological process
Evidence codes: IBA biological aspect of ancestor; IEA electronic annotation

Genes annotated directly (3):
- ankrd13a (ankyrin repeat domain 13A): acts upstream of or within, IEA
- ankrd13b (ankyrin repeat domain 13B): acts upstream of or within, IEA
- lrpap1 (LDL receptor related protein associated protein 1): involved in, IBA
